adult heart development
Xenopus tropicalis, Gene Ontology annotations

The process whose specific outcome is the progression of the adult heart over time, from its formation to the mature structure.

Identifier: GO:0007512
Parent terms: is a heart development
Aspect: biological process
Evidence codes: IBA biological aspect of ancestor; IEA electronic annotation

Genes annotated directly (2):
- tcap (titin-cap): acts upstream of or within, IEA
- LOC100485637 (myosin-7): involved in, IBA
